O-acetylhomoserine sulfhydrylase activity
Schizosaccharomyces pombe, Gene Ontology annotations

Catalysis of the reaction: O-acetyl-L-homoserine + hydrogen sulfide = homocysteine + acetate.

Identifier: GO:0051009
Synonyms: homocysteine synthase
Parent terms: is a O-acetylhomoserine aminocarboxypropyltransferase activity; is a carbon-oxygen lyase activity
Aspect: molecular function
Evidence codes: IDA direct assay; IEA electronic annotation; ISS sequence or structural similarity

Genes annotated directly (1):
- met17 (homocysteine synthase Met17): enables, IDA (part of L-homocysteine biosynthetic process) PMID:6526818; ISS; IEA
